Relations of Homo sapiens MTARC2 in curated interaction databases, through Pathway Commons

MTARC2 interacts with ACBD5 (BioGRID) [PMID 34079125]; AIFM1 (BioGRID) [PMID 34079125]; AKAP1 (BioGRID) [PMID 34079125]; CDC42 (BioGRID) [PMID 31871319]; CLEC16A (BioGRID) [PMID 36538041]; COX14 (IntAct/BioGRID) [PMID 29568061]; CRELD1 (BioGRID) [PMID 33961781]; EXD2 (BioGRID) [PMID 32877691]; FTL (BioGRID) [PMID 33961781]; HNRNPH1 (BioGRID) [PMID 26760575]; HTRA2 (IntAct/BioGRID) [PMID 31617661]; IMMP2L (IntAct/BioGRID) [PMID 31617661]; KCNA2 (BioGRID) [PMID 33961781]; LACTB (IntAct/BioGRID) [PMID 31617661]; MARCKS (BioGRID) [PMID 34079125]; MGST3 (IntAct/BioGRID) [PMID 29568061]; MTHFD1L (BioGRID) [PMID 33961781]; PDE2A (BioGRID) [PMID 33087821]; PEX14 (BioGRID) [PMID 34079125]; PEX19 (IntAct/BioGRID) [PMID 26186194, 28514442, 33961781]; PEX3 (BioGRID) [PMID 34079125]; PPP4R1L (BioGRID) [PMID 33961781]; PRKN (BioGRID) [PMID 35256949]; PXMP2 (BioGRID) [PMID 34079125]; RAC2 (BioGRID) [PMID 31871319].
MTARC2 interacts with RAC3 (BioGRID) [PMID 31871319]; RHOA (BioGRID) [PMID 31871319]; RHOC (BioGRID) [PMID 31871319]; RHOD (BioGRID) [PMID 31871319]; RHOG (BioGRID) [PMID 31871319]; RHOH (BioGRID) [PMID 31871319]; RNF123 (BioGRID) [PMID 29676528]; RP2 (IntAct/BioGRID) [PMID 26186194, 28514442, 33961781]; SAAL1 (BioGRID) [PMID 33961781]; SLC25A46 (BioGRID) [PMID 28057766]; SLC31A1 (BioGRID) [PMID 33961781]; SNX27 (BioGRID) [PMID 34315543]; SYBU (IntAct/BioGRID) [PMID 28514442, 33961781]; TDRKH (BioGRID) [PMID 33961781]; TOMM20 (IntAct/BioGRID) [PMID 29568061]; TOMM22 (IntAct/BioGRID) [PMID 29568061].